mismatch repair cancer syndrome
Danio rerio, Alliance of Genome Resources disease annotations

A syndrome characterized by predisposition for development of a broad spectrum of malignancies during childhood, including mainly brain, hematological and gastrointestinal cancers that has material basis in homozygous or compound heterozygous mutation in the mismatch repair genes MLH1, MSH2, MSH6, or PMS2 on chromosomes 3p22.2, 2p21-p16, 2p16.3, and 7p22.1, respectively.

Identifier: DOID:0112182
Synonyms: childhood cancer syndrome; CMMRDS; CMMR-D syndrome; CNS tumors with Familial polyposis of the colon; CONSTITUTIONAL MISMATCH REPAIR DEFICIENCY SYNDROME; mismatch repair cancer syndromes
Parent terms: is a autosomal recessive disease; is a Hereditary Neoplastic Syndromes; is a Brain Neoplasms; is a Colorectal Neoplasms
Evidence codes: IEA electronic annotation

Associated genes (14):
- tfdp1b (transcription factor Dp-1, b): implicated via orthology, IEA based on TFDP1 (Hsa)
- aste1b (asteroid structure-specific endonuclease 1b): implicated via orthology, IEA based on ASTE1 (Hsa)
- msh6 (mutS homolog 6 (E. coli)): implicated via orthology, IEA based on MSH6 (Hsa), MSH6 (Sce)
- pole (polymerase (DNA directed), epsilon): implicated via orthology, IEA based on POLE (Hsa)
- msh2 (mutS homolog 2 (E. coli)): implicated via orthology, IEA based on MSH2 (Hsa)
- tgfbr2a (transforming growth factor beta receptor 2a): implicated via orthology, IEA based on TGFBR2 (Hsa)
- tgfbr2b (transforming growth factor beta receptor 2b): implicated via orthology, IEA based on TGFBR2 (Hsa)
- tp53 (tumor protein p53): implicated via orthology, IEA based on TP53 (Hsa)
- mlh1 (mutL homolog 1, colon cancer, nonpolyposis type 2 (E. coli)): implicated via orthology, IEA based on MLH1 (Hsa)
- taf1b (TATA box binding protein (Tbp)-associated factor, RNA polymerase I, B): implicated via orthology, IEA based on TAF1B (Hsa)
- pms2 (PMS1 homolog 2, mismatch repair system component): implicated via orthology, IEA based on PMS2 (Hsa)
- tfdp1a (transcription factor Dp-1, a): implicated via orthology, IEA based on TFDP1 (Hsa)
- aste1a (asteroid structure-specific endonuclease 1a): implicated via orthology, IEA based on ASTE1 (Hsa)
- rnaset2 (ribonuclease T2): implicated via orthology, IEA based on RNASET2 (Hsa)
